# myosin heavy chain binding

Organism: Homo sapiens
Source: Harmonizome dataset GO Molecular Function Annotations 2025
Set type: molecular function
Association: gene-molecular function associations from curated gene annotations
Measurement: association by literature curation

Interacting selectively and non-covalently with a heavy chain of a myosin complex. (Gene Ontology, GO_0032036)

Genes (11):
- CALML4 (calmodulin like 4)
- CORO1A (coronin 1A)
- MYBPC3 (myosin binding protein C3)
- MYL12A (myosin light chain 12A)
- MYL12B (myosin light chain 12B)
- MYL2 (myosin light chain 2)
- MYL3 (myosin light chain 3)
- MYL4 (myosin light chain 4)
- MYL9 (myosin light chain 9)
- NKD2 (NKD inhibitor of Wnt signaling pathway 2)
- SPTBN5 (spectrin beta, non-erythrocytic 5)

Link: http://amigo.geneontology.org/amigo/term/GO:0032036
